# GOMF_EXOGENOUS_PROTEIN_BINDING

Organism: Mus musculus
Source: MSigDB 2026.2.Mm, GO molecular function

exogenous protein binding

Members (47):
Ace2 Alb Anp32a Axl Bsg Cd209a Cd209b Cd209c Cd209d Cd209e Cd300ld Cd300lf Cd4 Cd55 Cd55b Cd81 Cldn1 Cldn6 Cldn9 Clec4g Clec5a Dag1 Dpp4 Gpr15 Havcr1
Hyal2 Ilf3 Lrp1 Lrp4 Myh10 Myh9 Nectin1 Plscr1 Plscr1l1 Plscr2 Pvr Siva1 Slamf1 Slc20a2 Slc3a2 Slc7a1 Timd2 Timd5 Timd6 Tyro3 Vldlr Xpr1

Exact source: GO:0140272
